Phenotype: Increased CSF phenylalanine concentration
Species: Homo sapiens
Database: Human Phenotype Ontology gene annotations
Description: Abnormally increased levels of phenylalanine in cerebrospinal fluid.
Identifier: HP:0500223
Synonyms: High phenylalanine levels in cerebrospinal fluid
Parent terms: is a Abnormal CSF phenylalanine concentration

Genes with this phenotype in their diseases (1):
- GCH1 (GTP cyclohydrolase 1): GTP cyclohydrolase I deficiency with hyperphenylalaninemia (OMIM:233910, 1/1)
